Organism: Homo sapiens
Source: HGNC gene groups

Members (3):
- MIR9-1
- MIR9-2
- MIR9-3

Gene group: MicroRNA MIR9 family
References: PMID:24312010.
Identifier: HGNC group 1698
Parent terms: subgroup of MicroRNAs (MIR)
